ML315 Analog
Homo sapiens, Probes & Drugs

Targets (5):
- CLK4 (CDC like kinase 4): biochemical pActivity 6.58
- CLK1 (CDC like kinase 1): biochemical pActivity 6.93
- DYRK1B (dual specificity tyrosine phosphorylation regulated kinase 1B): biochemical pActivity 6.29
- DYRK1A (dual specificity tyrosine phosphorylation regulated kinase 1A): biochemical pActivity 5.48
- CLK2 (CDC like kinase 2): biochemical pActivity 6.62
